Organism: Bos taurus
Source: Gene Ontology annotations
Aspect: cellular component
Evidence codes: IEA electronic annotation

Genes annotated directly (3):
- PPP4R4 (protein phosphatase 4 regulatory subunit 4): part of, IEA
- ANKRD28 (ankyrin repeat domain 28): part of, IEA
- PPP2CA (protein phosphatase 2 catalytic subunit alpha): part of, IEA

Further genes annotated to more specific terms (46):
- A0AAA9S9T4
- CNEP1R1 (CTD nuclear envelope phosphatase 1 regulatory subunit 1)
- CTDNEP1 (CTD nuclear envelope phosphatase 1)
- G3X6P7
- HRAS (HRas proto-oncogene, GTPase)
- IER5 (immediate early response 5)
- KRAS (KRAS proto-oncogene, GTPase)
- LOC100298789
- LOC132344360
- NKD1 (NKD inhibitor of WNT signaling pathway 1)
- PDP1 (pyruvate dehydrogenase phosphatase catalytic subunit 1)
- PDPR (pyruvate dehydrogenase phosphatase regulatory subunit)
- PPP1CA (protein phosphatase 1 catalytic subunit alpha)
- PPP1CB (protein phosphatase 1 catalytic subunit beta)
- PPP1CC (protein phosphatase 1 catalytic subunit gamma)
- PPP1R10 (protein phosphatase 1 regulatory subunit 10)
- PPP1R12A (protein phosphatase 1 regulatory subunit 12A)
- PPP1R15A (protein phosphatase 1 regulatory subunit 15A)
- PPP1R15B (protein phosphatase 1 regulatory subunit 15B)
- PPP1R3A (protein phosphatase 1 regulatory subunit 3A)
- PPP1R3B (protein phosphatase 1 regulatory subunit 3B)
- PPP1R3C (protein phosphatase 1 regulatory subunit 3C)
- PPP1R3F (protein phosphatase 1 regulatory subunit 3F)
- PPP1R3G (protein phosphatase 1 regulatory subunit 3G)
- PPP2R1A (protein phosphatase 2 scaffold subunit Aalpha)
- PPP2R2A (protein phosphatase 2 regulatory subunit Balpha)
- PPP2R2B (protein phosphatase 2 regulatory subunit Bbeta)
- PPP2R2C (protein phosphatase 2 regulatory subunit Bgamma)
- PPP2R3A (protein phosphatase 2 regulatory subunit B''alpha)
- PPP2R5A (protein phosphatase 2 regulatory subunit B'alpha)
- PPP2R5B (protein phosphatase 2 regulatory subunit B'beta)
- PPP2R5C (protein phosphatase 2 regulatory subunit B'gamma)
- PPP2R5D (protein phosphatase 2 regulatory subunit B'delta)
- PPP2R5E (protein phosphatase 2 regulatory subunit B'epsilon)
- PPP3CA (protein phosphatase 3 catalytic subunit alpha)
- PPP3CB (protein phosphatase 3 catalytic subunit beta)
- PPP3R1 (protein phosphatase 3 regulatory subunit B, alpha)
- PPP3R2 (protein phosphatase 3 regulatory subunit B, beta)
- PPP4C (protein phosphatase 4 catalytic subunit)
- PPP4R1 (protein phosphatase 4 regulatory subunit 1)
- PPP4R2 (protein phosphatase 4 regulatory subunit 2)
- PPP4R3A (protein phosphatase 4 regulatory subunit 3A)
- PPP4R3B (protein phosphatase 4 regulatory subunit 3B)
- PTPA (protein phosphatase 2 phosphatase activator)
- SHOC2 (SHOC2 leucine rich repeat scaffold protein)
- TOX4 (TOX high mobility group box family member 4)

GO term: protein serine/threonine phosphatase complex
A complex, normally consisting of a catalytic and a regulatory subunit, which catalyzes the removal of a phosphate group from a serine or threonine residue of a protein.
Identifier: GO:0008287
Parent terms: is a phosphatase complex
Child terms with annotated genes: protein phosphatase type 2A complex (16); protein phosphatase type 1 complex (16); calcineurin complex (5); protein phosphatase 4 complex (6); pyruvate dehydrogenase (lipoamide) phosphatase complex (2); Nem1-Spo7 phosphatase complex (2)
